Organism: Homo sapiens
Source: miEAA, miRTarBase mature

microRNAs (9):
hsa-miR-181a-5p, hsa-miR-335-5p, hsa-miR-548a-3p, hsa-miR-548ar-3p, hsa-miR-548az-3p, hsa-miR-548e-3p, hsa-miR-548f-3p, hsa-miR-555, hsa-miR-5582-3p

microRNA set: ZNF558
